ZNF511 (zinc finger protein 511)
Homo sapiens, ChEA3 tissue library, circulatory

Content: genes co-expressed with the factor in samples of this tissue

Co-expressed genes (300):
NOL12, MRPS34, BRMS1, AURKAIP1, PHB1, MRPL28, MRPL11, NDUFB11, PSMC3, PPP1CA, MYG1, EXOSC5, PUF60, EIF6, POLD2, MRPS15, NABP2, SAC3D1, WRAP53, TEDC2, ADISSP, HRAS, PAXX, ADRM1, THAP4,
ERI3, PTGES2, COX8A, DCTPP1, UQCRC1, ECHS1, SSNA1, TSFM, CTNNBL1, NHP2, MRPS12, APRT, RUVBL2, WDR46, STRA13, MCAT, SNRPB, NOSIP, MRTO4, SLC25A10, NME1, MRPS18A, METTL1, NCAPH2, MCRS1,
TARBP2, PSMA7, POLR2H, CCNQ, ALYREF, BOP1, STK32C, GPATCH3, TMEM160, TRAPPC2L, LAGE3, MRPL38, NME2, MRPS2, PRELID1, BCL2L12, MRPL21, SMYD5, ACD, DNTTIP1, SARS2, LAS1L, MRGBP, CYC1, DEF8,
CD320, H2AX, HSPBP1, UCK1, DYNC2I2, CHMP1A, AAMP, TBCB, PMPCA, GRK6, DGCR6L, MRPL12, POC1A, ATAD3A, EOLA2, POLR2C, COMMD9, MRPL40, PXMP2, SNRNP25, PEMT, TUBB4B, MRPS18B, NDUFS3, ZNF593,
TOMM40, YJU2, MECR, ZMYND19, MRPL49, IDH3B, PSMB3, TUBG1, MIIP, MRPL37, PAM16, PIERCE1, GPKOW, MRPS24, ITPA, EMC8, HSD17B10, NUDT1, RALY, CPSF4, FAM174C, UBE2S, NSFL1C, TMEM147, MBLAC1,
EMC9, ACTR5, PAFAH1B3, NDUFB9, CHCHD2, PSMB7, TMEM222, OTUB1, UBAC1, PAQR4, RNF126, RASSF7, DPH2, NUP85, SDHB, PRMT1, ECE2, DDX28, DUS2, DTYMK, NUBP2, SSU72, S100A13, PSMD8, RFC2,
COA4, PYCR3, RPS19BP1, RPUSD1, BCL7B, NUDC, HINT2, EIF3I, GINS2, PDF, RPL8, GPRIN1, AUP1, PYM1, C19orf48P, SLC25A39, PUSL1, RRP36, TK1, LAMTOR4, DRG2, SDHAF1, PRMT5, RBFA, MRM3,
MRPS7, ZC3HC1, RPL35, CCDC22, RNF220, NDUFV1, FASTKD4, TIMM17B, PFN1, RBM42, ARF5, SUV39H1, PIN1, GLTPD2, PQBP1, NELFE, PPIH, COX4I1, TRAIP, SGF29, DCXR, UBL4A, CCNE1, SF3B5, TUFM,
SPOUT1, HDAC3, RRP1, C11orf98, DLL3, NELFB, TMEM177, MAD2L2, ENDOG, C1QBP, CIAPIN1, FAHD2CP, SNF8, PRPF31, LSM4, F12, DDX54, CDC20, ZDHHC12, LSM2, NTMT1, E2F1, KATNB1, MTFP1, THOP1,
POLR2J, ZFAND2B, GSS, POLR2E, AHCY, MRPL41, CSTF2, BCL7C, PSMD4, ATAD3B, PSMB4, AAR2, ENO1, ALG1, CTU2, SPR, TSEN54, PSRC1, PSMB6, KIF22, WRAP73, EBNA1BP2, CXXC1, ROPN1L, SURF1,
IDH3G, RNF25, NOC4L, MDH2, UBE2C, ENTR1, TUBA1C, FBL, NOC2L, CFAP20, TEAD4, RRP9, LRFN4, TMEM52, DDX56, MIF, POLR2G, SDF2L1, RPUSD3, TRAP1, ECI1, CNIH2, CDT1, FAU, NELFCD,
GFER, CLIC1, NDUFB10, TMUB1, NT5C3B, DOHH, NOP56, SMPD2, GPX4, MCM7, MCM5, PES1, CENPV, GRWD1, TSR3, SNRPA, MT2A, FOXRED1, C1orf159, BYSL, THOC6, LIG1, BBLN, ATG101, PRPF6
